gastrointestinal stromal tumor
Caenorhabditis elegans, Alliance of Genome Resources disease annotations

All tumors in the GASTROINTESTINAL TRACT arising from mesenchymal cells (MESODERM) except those of smooth muscle cells (LEIOMYOMA) or Schwann cells (SCHWANNOMA).

Identifier: DOID:9253
Synonyms: GANT; gastrointestinal stromal neoplasm; gastrointestinal stromal neoplasms; Gastrointestinal Stromal Sarcoma; gastrointestinal stromal tumors; gastrointestinal stromal tumour
Parent terms: is a gastrointestinal system cancer; is a Connective Tissue Neoplasms; is a Gastrointestinal Neoplasms
Child terms with annotated genes: Carney-Stratakis syndrome (3)
Evidence codes: IEA electronic annotation

Associated genes (20):
- F21G4.1 (Solute carrier organic anion transporter family member): implicated via orthology, IEA based on SLCO1B3 (Hsa)
- F59F5.3 (Protein kinase domain-containing protein): implicated via orthology, IEA based on CSF1R (Hsa), KIT (Hsa); IEA based on KIT (Hsa)
- lin-45 (Raf homolog serine/threonine-protein kinase): implicated via orthology, IEA based on Braf (Mmu)
- met-1 (Histone-lysine N-methyltransferase): implicated via orthology, IEA based on SETD2 (Hsa)
- mev-1 (Succinate dehydrogenase cytochrome b560 subunit, mitochondrial): implicated via orthology, IEA based on SDHC (Hsa)
- nfm-1 (FERM domain-containing protein): implicated via orthology, IEA based on NF2 (Hsa)
- sdha-1 (Succinate dehydrogenase): implicated via orthology, IEA based on SDH1 (Sce)
- sdha-2 (Succinate dehydrogenase): implicated via orthology, IEA based on SDH1 (Sce)
- sdhb-1 (Succinate dehydrogenase): implicated via orthology, IEA based on SDHB (Hsa)
- stim-1 (Stromal interaction molecule 1): implicated via orthology, IEA based on STIM1 (Hsa)
- trt-1 (Telomerase reverse transcriptase): implicated via orthology, IEA based on TERT (Hsa)
- ver-1 (Protein ver-1): implicated via orthology, IEA based on Kit (Mmu)
- ver-4 (Tyrosine-protein kinase receptor ver-4): implicated via orthology, IEA based on Kit (Mmu)
- wrt-1 (Warthog protein 1 N-product): marker via orthology, IEA based on SHH (Hsa)
- wrt-4 (Warthog protein 4 N-product): marker via orthology, IEA based on SHH (Hsa)
- wrt-6 (Warthog protein 6 N-product): marker via orthology, IEA based on SHH (Hsa)
- wrt-7 (Warthog protein 1): marker via orthology, IEA based on SHH (Hsa)
- wrt-8 (Warthog protein 8 N-product): marker via orthology, IEA based on SHH (Hsa)
- Y32F6B.1 (Solute carrier organic anion transporter family member): implicated via orthology, IEA based on SLCO1B3 (Hsa)
- ZK688.5 (Ubiquitin-like domain-containing protein): marker via orthology, IEA based on BAG6 (Hsa)

Further genes annotated to more specific terms (1):
sdhd-1
